Organism: Homo sapiens
Source: Enrichr library OMIM Expanded
Set type: genes associated with a disease
Resource: http://www.omim.org/downloads

Genes (87):
- ADCY1 (adenylate cyclase 1)
- ADCY2 (adenylate cyclase 2)
- ADCY5 (adenylate cyclase 5)
- ADORA2A (adenosine A2a receptor)
- ADRB2 (adrenoceptor beta 2)
- AHR (aryl hydrocarbon receptor)
- AIP (AHR interacting HSP90 co-chaperone)
- AKAP13 (A-kinase anchoring protein 13)
- APC (APC regulator of Wnt signaling pathway)
- ARHGEF4 (Rho guanine nucleotide exchange factor 4)
- ARNT (aryl hydrocarbon receptor nuclear translocator)
- AXIN2 (axin 2)
- BUB1 (BUB1 mitotic checkpoint serine/threonine kinase)
- CAV1 (caveolin 1)
- CAV3 (caveolin 3)
- CCND1 (cyclin D1)
- CDK1 (cyclin dependent kinase 1)
- CDX2 (caudal type homeobox 2)
- CEBPA (CCAAT enhancer binding protein alpha)
- CGA (glycoprotein hormones, alpha polypeptide)
- CREB1 (cAMP responsive element binding protein 1)
- CREBBP (CREB binding lysine acetyltransferase)
- CRHR1 (corticotropin releasing hormone receptor 1)
- CSNK2A1 (casein kinase 2 alpha 1)
- CSNK2A2 (casein kinase 2 alpha 2)
- CTBP1 (C-terminal binding protein 1)
- CTNNB1 (catenin beta 1)
- CXCR2 (C-X-C motif chemokine receptor 2)
- DDB2 (damage specific DNA binding protein 2)
- DRD1 (dopamine receptor D1)
- DRD2 (dopamine receptor D2)
- EGFR (epidermal growth factor receptor)
- EP300 (EP300 lysine acetyltransferase)
- ERCC2 (ERCC excision repair 2, TFIIH core complex helicase subunit)
- ERCC3 (ERCC excision repair 3, TFIIH core complex helicase subunit)
- ERCC4 (ERCC excision repair 4, endonuclease catalytic subunit)
- ERCC5 (ERCC excision repair 5, endonuclease)
- FOS (Fos proto-oncogene, AP-1 transcription factor subunit)
- FUS (FUS DNA/RNA binding protein)
- GIPC1 (GIPC PDZ domain containing family member 1)
- GNAI2 (G protein subunit alpha i2)
- GNAQ (G protein subunit alpha q)
- GNAS (GNAS complex locus)
- GTF2B (general transcription factor IIB)
- HDAC2 (histone deacetylase 2)
- HMGA2 (high mobility group AT-hook 2)
- HNF1A (HNF1 homeobox A)
- HNF1B (HNF1 homeobox B)
- HNF4A (hepatocyte nuclear factor 4 alpha)
- HSP90AA1 (heat shock protein 90 alpha family class A member 1)
- IGF1R (insulin like growth factor 1 receptor)
- IQGAP1 (IQ motif containing GTPase activating protein 1)
- JAK1 (Janus kinase 1)
- JAK2 (Janus kinase 2)
- KPNA2 (karyopherin subunit alpha 2)
- LHB (luteinizing hormone subunit beta)
- LHCGR (luteinizing hormone/choriogonadotropin receptor)
- MEN1 (menin 1)
- NCOR2 (nuclear receptor corepressor 2)
- NFKB1 (nuclear factor kappa B subunit 1)
- NHERF1 (NHERF family PDZ scaffold protein 1)
- NR2F1 (nuclear receptor subfamily 2 group F member 1)
- OPRD1 (opioid receptor delta 1)
- PARP1 (poly(ADP-ribose) polymerase 1)
- PIK3R1 (phosphoinositide-3-kinase regulatory subunit 1)
- PLAG1 (PLAG1 zinc finger)
- POLH (DNA polymerase eta)
- POU2F1 (POU class 2 homeobox 1)
- PPARA (peroxisome proliferator activated receptor alpha)
- PPP2CA (protein phosphatase 2 catalytic subunit alpha)
- PRKACA (protein kinase cAMP-activated catalytic subunit alpha)
- PTGIR (prostaglandin I2 receptor)
- PTK2 (protein tyrosine kinase 2)
- PTPN13 (protein tyrosine phosphatase non-receptor type 13)
- PTPRK (protein tyrosine phosphatase receptor type K)
- PTPRU (protein tyrosine phosphatase receptor type U)
- RELA (RELA proto-oncogene, NF-kB subunit)
- RGS18 (regulator of G protein signaling 18)
- SMAD1 (SMAD family member 1)
- STAT3 (signal transducer and activator of transcription 3)
- TFAP2A (transcription factor AP-2 alpha)
- THRA (thyroid hormone receptor alpha)
- TSHB (thyroid stimulating hormone subunit beta)
- TSHR (thyroid stimulating hormone receptor)
- VIPR1 (vasoactive intestinal peptide receptor 1)
- XPA (XPA, DNA damage recognition and repair factor)
- XPC (XPC complex subunit, DNA damage recognition and repair factor)

Gene list: xeroderma pigmentosum
